Organism: Homo sapiens
Source: miEAA, GO Annotations indirect mature

microRNAs (44):
hsa-miR-101-3p, hsa-miR-103b, hsa-miR-106b-5p, hsa-miR-122-5p, hsa-miR-1257, hsa-miR-1277-5p, hsa-miR-148b-3p, hsa-miR-16-5p, hsa-miR-17-5p, hsa-miR-190a-3p, hsa-miR-20a-5p, hsa-miR-20b-5p, hsa-miR-223-5p, hsa-miR-297, hsa-miR-3065-5p, hsa-miR-32-5p, hsa-miR-320a-3p, hsa-miR-335-5p, hsa-miR-3529-3p, hsa-miR-3614-3p, hsa-miR-3924, hsa-miR-4284, hsa-miR-4501, hsa-miR-4517, hsa-miR-4705,
hsa-miR-493-5p, hsa-miR-495-3p, hsa-miR-5011-5p, hsa-miR-511-3p, hsa-miR-519d-3p, hsa-miR-5579-5p, hsa-miR-5580-3p, hsa-miR-5583-3p, hsa-miR-567, hsa-miR-5688, hsa-miR-6511a-3p, hsa-miR-6511b-3p, hsa-miR-6867-5p, hsa-miR-7-1-3p, hsa-miR-7-2-3p, hsa-miR-9-5p, hsa-miR-92a-3p, hsa-miR-92b-3p, hsa-miR-93-5p

microRNA set: T-helper cell differentiation (GO:0042093)
